Organism: Homo sapiens
Source: Harmonizome dataset GO Biological Process Annotations 2025
Set type: biological process
Association: gene-biological process associations from curated gene annotations
Measurement: association by literature curation

Genes (23):
- GRIN2B (glutamate ionotropic receptor NMDA type subunit 2B)
- NLGN1 (neuroligin 1)
- NLGN2 (neuroligin 2)
- CACNG2 (calcium voltage-gated channel auxiliary subunit gamma 2)
- NRXN1 (neurexin 1)
- NLGN3 (neuroligin 3)
- CACNG8 (calcium voltage-gated channel auxiliary subunit gamma 8)
- TSHZ3 (teashirt zinc finger homeobox 3)
- CACNG5 (calcium voltage-gated channel auxiliary subunit gamma 5)
- SHANK3 (SH3 and multiple ankyrin repeat domains 3)
- CACNG4 (calcium voltage-gated channel auxiliary subunit gamma 4)
- CCR2 (C-C motif chemokine receptor 2)
- NPS (neuropeptide S)
- CCL2 (C-C motif chemokine ligand 2)
- GPRIN1 (G protein regulated inducer of neurite outgrowth 1)
- RELN (reelin)
- PTK2B (protein tyrosine kinase 2 beta)
- CACNG3 (calcium voltage-gated channel auxiliary subunit gamma 3)
- GRIN2A (glutamate ionotropic receptor NMDA type subunit 2A)
- GRIN2D (glutamate ionotropic receptor NMDA type subunit 2D)
- CACNG7 (calcium voltage-gated channel auxiliary subunit gamma 7)
- DRD1 (dopamine receptor D1)
- GRIN2C (glutamate ionotropic receptor NMDA type subunit 2C)

Set: positive regulation of synaptic transmission, glutamatergic
Any process that activates, maintains or increases the frequency, rate or extent of glutamatergic synaptic transmission, the process of communication from a neuron to another neuron across a synapse using the neurotransmitter glutamate. (Gene Ontology, GO_0051968)
Link: http://amigo.geneontology.org/amigo/term/GO:0051968
